Organism: Rattus norvegicus
Source: Alliance of Genome Resources disease annotations
Evidence codes: IEA electronic annotation

Associated genes (1):
- Gck (glucokinase): implicated via orthology, IEA based on GCK (Hsa), Gck (Mmu)

Disease: familial hyperinsulinemic hypoglycemia 3
A hyperinsulinemic hypoglycemia characterized by autosomal dominant inheritance of a reduced threshold for insulin release and hypoglycemia induced by fasting or protein rich meals that has material basis in activating mutations in the GCK gene on chromosome 7p13.
Identifier: DOID:0070216
Synonyms: HHF3; hyperinsulinemic hypoglycemia due to glucokinase deficiency; hyperinsulinism due to glucokinase deficiency
Parent terms: is a autosomal dominant disease; is a hyperinsulinemic hypoglycemia
